Organism: Homo sapiens
Source: Harmonizome dataset HMDB Metabolites of Enzymes
Set type: metabolite
Association: protein-metabolite associations by manual literature curation
Measurement: association by literature curation

Genes (34):
PNLIPRP1, MOGAT3, DGAT1, PLB1, APOA1, CD36, CETP, MOGAT2, LPL, CEL, PNLIPRP2, LIPC, PNPLA4, DGAT2, APOE, MTTP, CPT1A, CPT2, APOB, LIPE, APOA5, CES1, LIPG, CPT1B, SLC27A1,
PNLIP, APOA4, P4HB, MGLL, LIPA, LIPF, PNPLA3, MOGAT1, APOC3

Set: TG(15:0/20:4(8Z,11Z,14Z,17Z)/22:2(13Z,16Z))
Link: http://www.hmdb.ca/metabolites/HMDB43704
